# oral cleft

Organism: Mus musculus
Source: Mouse Genome Informatics, Mammalian Phenotype annotations of single-gene genotypes
Further genes annotated only to more specific terms: 351

fissure in the tissues of the upper lip and/or roof of the mouth

Genes whose perturbation gives this phenotype (1):
- Hyal2 (hyaluronoglucosaminidase 2): Hyal2<tm1.1Bfla>/Hyal2<tm1.1Bfla> PMID:28081210

Identifier: MP:0021164
Synonyms: cleft of the mouth; oral clefting
Parent terms: is a abnormal mouth morphology
Child terms with annotated genes: cleft palate (349); cleft upper lip (41)
